Organism: Homo sapiens
Source: Enrichr library DisGeNET
Set type: genes associated with a disease
Resource: https://www.disgenet.org

Genes (10):
CRY1, CLOCK, AANAT, RORC, NFIL3, PER2, BHLHE40, TPTEP2-CSNK1E, PER3, CSNK1E

Gene list: Delayed Sleep Phase Syndrome
